Organism: Mus musculus
Source: Mouse Genome Informatics, Mammalian Phenotype annotations of single-gene genotypes

Genes whose perturbation gives this phenotype (19):
- Sox3 (SRY (sex determining region Y)-box 3): Sox3<tm1Rlb>/Sox3<tm1Rlb> PMID:14981518; Sox3<tm1Rlb>/Y PMID:14981518
- Lhx3 (LIM homeobox protein 3): Lhx3<tm1.1Sjr>/Lhx3<tm1.1Sjr> PMID:21149718
- Men1 (multiple endocrine neoplasia 1): Men1<tm1.1Gfk>/Men1<+> PMID:17044021; Men1<tm2.1Gfk>/Men1<+> PMID:17044021
- Prl (prolactin): Prl<tm1Hmn>/Prl<tm1Hmn> PMID:12399440
- Morc2a (microrchidia 2A): Morc2a<em1(IMPC)Wtsi>/Morc2a<em1(IMPC)Wtsi>
- Vax1 (ventral anterior homeobox 1): Vax1<tm1Pgr>/Vax1<tm1Pgr> PMID:28771384
- Tle5 (TLE family member 5, transcriptional modulator): Tle5<tm1Grid>/Tle5<tm1Grid> PMID:12907761
- Pitx1 (paired-like homeodomain transcription factor 1): Pitx1<tm1Rsd>/Pitx1<tm1Rsd> PMID:10049363
- Sox2 (SRY (sex determining region Y)-box 2): Sox2<tm1Rlb>/Sox2<+> PMID:16932809
- Nr5a1 (nuclear receptor subfamily 5, group A, member 1): Nr5a1<tm1Enl>/Nr5a1<tm1Enl> PMID:8563022
- Bbs5 (Bardet-Biedl syndrome 5): Bbs5<tm1a(EUCOMM)Wtsi>/Bbs5<tm1a(EUCOMM)Wtsi> PMID:33560420
- Hesx1 (homeobox gene expressed in ES cells): Hesx1<tm3Jpmb>/Hesx1<tm3Jpmb> PMID:19093031
- Drd2 (dopamine receptor D2): Drd2<tm1Low>/Drd2<tm1Low> PMID:9247267
- Cycs (cytochrome c, somatic): Cycs<tm1Mak>/Cycs<tm1Mak> PMID:15907471
- Cacna2d2 (calcium channel, voltage-dependent, alpha 2/delta subunit 2): Cacna2d2<du-td>/Cacna2d2<du-td>
- Fgf8 (fibroblast growth factor 8): Fgf8<tm1.1Mrt>/Fgf8<tm1.2Mrt> PMID:21832120
- Pou3f2 (POU domain, class 3, transcription factor 2): Pou3f2<tm1Rsd>/Pou3f2<tm1Rsd> PMID:8543156
- Igsf1 (immunoglobulin superfamily, member 1): Igsf1<tm1Zuk>/Y PMID:23143598
- Prop1 (paired like homeodomain factor 1): Prop1<tm1Sac>/Prop1<+> PMID:15459176; Prop1<df>/Prop1<df> PMID:16556738

Further genes annotated to more specific terms (115):
- Actn4 (actinin alpha 4)
- Cirsr (corepressor of RBPJ and splicing regulator)
- Fgf10 (fibroblast growth factor 10)
- Cdkn1b (cyclin dependent kinase inhibitor 1B)
- Serp1 (stress-associated endoplasmic reticulum protein 1)
- Smg9 (SMG9 nonsense mediated mRNA decay factor)
- Scg5 (secretogranin V)
- Phf6 (PHD finger protein 6)
- Foxc1 (forkhead box C1)
- Ghrh (growth hormone releasing hormone)
- Isl1 (ISL1 transcription factor, LIM/homeodomain)
- am (amputated)
- Tpx2 (TPX2, microtubule-associated)
- Slc20a2 (solute carrier family 20, member 2)
- Wwox (WW domain-containing oxidoreductase)
- B4galt1 (UDP-Gal:betaGlcNAc beta 1,4- galactosyltransferase, polypeptide 1)
- Psph (phosphoserine phosphatase)
- Dmd (dystrophin, muscular dystrophy)
- Trappc9 (trafficking protein particle complex 9)
- H13 (histocompatibility 13)
- Cacnb4 (calcium channel, voltage-dependent, beta 4 subunit)
- Cdkn2c (cyclin dependent kinase inhibitor 2C)
- Tpst2 (protein-tyrosine sulfotransferase 2)
- Fuz (fuzzy planar cell polarity protein)
- Wdr11 (WD repeat domain 11)
- Thrb (thyroid hormone receptor beta)
- dwt
- Fshr (follicle stimulating hormone receptor)
- Cga (glycoprotein hormones, alpha subunit)
- Nkx2-1 (NK2 homeobox 1)
- Brd2 (bromodomain containing 2)
- Rint1 (RAD50 interactor 1)
- Kifbp (kinesin family binding protein)
- Pou1f1 (POU domain, class 1, transcription factor 1)
- Hmx3 (H6 homeobox 3)
- Atcay (ATCAY kinesin light chain interacting caytaxin)
- Insm1 (insulinoma-associated 1)
- Cul9 (cullin 9)
- Adamts3 (ADAM metallopeptidase with thrombospondin type 1 motif 3)
- Nog (noggin)
- Capza2 (capping actin protein of muscle Z-line subunit alpha 2)
- Duox2 (dual oxidase 2)
- Egr1 (early growth response 1)
- Pitx2 (paired-like homeodomain transcription factor 2)
- Ptprs (protein tyrosine phosphatase receptor type S)
- Ghrhr (growth hormone releasing hormone receptor)
- Lhx4 (LIM homeobox protein 4)
- Bmp4 (bone morphogenetic protein 4)
- Npat (nuclear protein in the AT region)
- tb (tumbler)
- Nsmf (NMDA receptor synaptonuclear signaling and neuronal migration factor)
- Cdk4 (cyclin dependent kinase 4)
- Trh (thyrotropin releasing hormone)
- Anxa1 (annexin A1)
- Slc6a3 (solute carrier family 6 (neurotransmitter transporter, dopamine), member 3)
- Sim1 (single-minded family bHLH transcription factor 1)
- Kl (klotho)
- Hsd17b3 (hydroxysteroid (17-beta) dehydrogenase 3)
- Ghr (growth hormone receptor)
- Foxo3 (forkhead box O3)
- Traf6 (TNF receptor-associated factor 6)
- Ddr2 (discoidin domain receptor family, member 2)
- Aip (aryl-hydrocarbon receptor-interacting protein)
- Rb1 (RB transcriptional corepressor 1)
- Coro1c (coronin, actin binding protein 1C)
- Chtop (chromatin target of PRMT1)
- B9d2 (B9 protein domain 2)
- Rpgrip1l (Rpgrip1-like)
- Ndst1 (N-deacetylase/N-sulfotransferase (heparan glucosaminyl) 1)
- Otp (orthopedia homeobox)
- Tcf7l2 (transcription factor 7 like 2, T cell specific, HMG box)
- Helq (helicase, POLQ-like)
- Smpd3 (sphingomyelin phosphodiesterase 3, neutral)
- Six1 (sine oculis-related homeobox 1)
- Esr1 (estrogen receptor 1 (alpha))
- Cmip (c-Maf inducing protein)
- Wnt4 (WNT family member 4)
- Chd7 (chromodomain helicase DNA binding protein 7)
- Gsx1 (GS homeobox 1)
- Six6 (sine oculis-related homeobox 6)
- Gal (galanin and GMAP prepropeptide)
- Zfp521 (zinc finger protein 521)
- Brip1 (BRCA1 interacting protein C-terminal helicase 1)
- Prdm2 (PR domain containing 2, with ZNF domain)
- Lep (leptin)
- Hhex (hematopoietically expressed homeobox)
- Mark2 (MAP/microtubule affinity regulating kinase 2)
- Sh3pxd2a (SH3 and PX domains 2A)
- Cyp11b1 (cytochrome P450, family 11, subfamily b, polypeptide 1)
- Slc25a20 (solute carrier family 25 (mitochondrial carnitine/acylcarnitine translocase), member 20)
- Sytl4 (synaptotagmin-like 4)
- Disp1 (dispatched RND transporter family member 1)
- Irs2 (insulin receptor substrate 2)
- Atg5 (autophagy related 5)
- Rala (Ras like proto-oncogene A)
- Tcof1 (treacle ribosome biogenesis factor 1)
- Mbd5 (methyl-CpG binding domain protein 5)
- Dmxl2 (Dmx-like 2)
- Otx2 (orthodenticle homeobox 2)
- Atp11a (ATPase, class VI, type 11A)
- Rgsc1033
- Arnt2 (aryl hydrocarbon receptor nuclear translocator 2)
- Npc1 (NPC intracellular cholesterol transporter 1)
- Fgfr2 (fibroblast growth factor receptor 2)
- Nbea (neurobeachin)
- Pgap1 (post-GPI attachment to proteins 1)
- Tbx19 (T-box 19)
- Tshr (thyroid stimulating hormone receptor)
- Gh (growth hormone)
- Pomc (pro-opiomelanocortin-alpha)
- Hmx2 (H6 homeobox 2)
- Pax8 (paired box 8)
- Dhx35 (DEAH-box helicase 35)
- Lats1 (large tumor suppressor)
- Hes1 (hes family bHLH transcription factor 1)

Phenotype: abnormal pituitary gland morphology
any structural anomaly of the compound gland suspended from the base of the hypothalamus, which secretes somatotropins, prolactin, TSH (thyroid-stimulating hormone), gonadotropins, adrenal corticotropin from the anterior lobe; melanocyte stimulating hormone from the intermediate lobe and hormones involved in blood pressure regulation from the posterior lobe
Identifier: MP:0000633
Synonyms: abnormal hypophysis morphology; abnormal pituitary morphology
Parent terms: is a abnormal neuroendocrine gland morphology; is a abnormal diencephalon morphology
Child terms with annotated genes: abnormal pituitary gland development (43); abnormal adenohypophysis morphology (91); abnormal neurohypophysis morphology (18); absent pituitary gland (6); abnormal pituitary intermediate lobe morphology (8); abnormal pituitary gland size (38); increased pituitary gland tumor incidence (16); pituitary gland peliosis (1); ectopic pituitary gland (1)
